# chromatin lock complex (GO:0061793)

Organism: Rattus norvegicus
Source: miEAA, GO Annotations indirect mature

microRNAs (2):
rno-miR-106b-5p, rno-miR-93-5p
